Organism: Homo sapiens
Source: miEAA, miRTarBase mature

microRNAs (76):
hsa-miR-127-5p, hsa-miR-1273h-3p, hsa-miR-1285-3p, hsa-miR-1321, hsa-miR-1324, hsa-miR-148a-3p, hsa-miR-148b-3p, hsa-miR-149-3p, hsa-miR-152-3p, hsa-miR-15a-3p, hsa-miR-2110, hsa-miR-3166, hsa-miR-3183, hsa-miR-3187-5p, hsa-miR-320a-3p, hsa-miR-34a-5p, hsa-miR-34c-5p, hsa-miR-3614-3p, hsa-miR-3622a-3p, hsa-miR-3622b-3p, hsa-miR-3660, hsa-miR-3667-3p, hsa-miR-412-3p, hsa-miR-4270, hsa-miR-4271,
hsa-miR-4297, hsa-miR-4437, hsa-miR-4441, hsa-miR-449a, hsa-miR-449b-5p, hsa-miR-4524b-3p, hsa-miR-4526, hsa-miR-4533, hsa-miR-4635, hsa-miR-4717-5p, hsa-miR-4721, hsa-miR-4723-3p, hsa-miR-4725-3p, hsa-miR-4728-5p, hsa-miR-4739, hsa-miR-4747-5p, hsa-miR-4756-5p, hsa-miR-4764-3p, hsa-miR-4771, hsa-miR-4786-3p, hsa-miR-486-3p, hsa-miR-5088-5p, hsa-miR-5189-5p, hsa-miR-5196-5p, hsa-miR-5581-5p,
hsa-miR-5704, hsa-miR-612, hsa-miR-654-3p, hsa-miR-6719-3p, hsa-miR-6721-5p, hsa-miR-6730-3p, hsa-miR-6754-3p, hsa-miR-6754-5p, hsa-miR-6765-3p, hsa-miR-6769b-3p, hsa-miR-6780a-3p, hsa-miR-6780b-5p, hsa-miR-6785-5p, hsa-miR-6847-3p, hsa-miR-6860, hsa-miR-6881-3p, hsa-miR-6883-5p, hsa-miR-6886-3p, hsa-miR-7110-3p, hsa-miR-7111-3p, hsa-miR-7843-3p, hsa-miR-7845-5p, hsa-miR-802, hsa-miR-885-3p, hsa-miR-938,
hsa-miR-939-3p

microRNA set: RALY
